# Acute myeloblastic leukemia without maturation

Organism: Homo sapiens
Source: Orphanet rare diseases and associated genes

A rare, acute myeloid leukemia characterized by no significant myeloid maturation and more than 90% blast cells in the non-erythroid population. Various degrees of anemia, thrombocytopenia, or pancytopenia are present. Frequent clinical manifestations include fatigue, fever, bleeding disorders, and organomegaly, especially hepatosplenomegaly.

Associated genes (2):
- NPM1 (nucleophosmin 1): disease-causing somatic mutation(s), (not yet assessed) PMID:22338050
- FLT3 (fms related receptor tyrosine kinase 3): disease-causing somatic mutation(s), PMID:22338050

Identifier: ORPHA:98833
Parent terms: is a Unclassified acute myeloid leukemia
